# cap-dependent translational initiation

Organism: Bos taurus
Source: Gene Ontology annotations
Aspect: biological process
Evidence codes: IEA electronic annotation; ISS sequence or structural similarity

The process where the cap structure, composed of a 7- methylguanosine (m7G) group and associated cap-binding proteins, located at the 5' end of an mRNA molecule, which serves as a molecular tag that marks the spot where the 40S ribosomal subunit, is recruited and will then scan in a 5' to 3' direction until an AUG codon is encountered in an appropriate sequence context to initiate mRNA translation.

Genes annotated directly (2):
- MIF4GD (MIF4G domain containing): involved in, IEA
- EIF3D (eukaryotic translation initiation factor 3 subunit D): involved in, ISS; IEA

Identifier: GO:0002191
Parent terms: is a cytoplasmic translational initiation
